GMC 1-161
Homo sapiens, Probes & Drugs

Targets (8):
- ADRA1A (adrenoceptor alpha 1A): biochemical pActivity 6.92
- ADRA1B (adrenoceptor alpha 1B): biochemical pActivity 6.92
- ADRA1D (adrenoceptor alpha 1D): biochemical pActivity 6.92
- CHRM1 (cholinergic receptor muscarinic 1): cellular pActivity 7.41
- DRD1 (dopamine receptor D1): biochemical pActivity 6.26
- DRD2 (dopamine receptor D2): biochemical pActivity 7.17
- HTR2A (5-hydroxytryptamine receptor 2A): biochemical pActivity 7.92
- HTR2C (5-hydroxytryptamine receptor 2C): biochemical pActivity 7.68
